GO term: tubulin-dependent ATPase activity
Species: Mus musculus
Database: Gene Ontology annotations
Description: Catalysis of the reaction: ATP + H2O = ADP + phosphate. This reaction requires the presence of a tubulin dimer to accelerate release of ADP and phosphate.
Identifier: GO:0070463
Synonyms: tubulin-activated ATPase activity
Parent terms: is a ATP-dependent activity
Aspect: molecular function
Evidence codes: IEA electronic annotation; ISO sequence orthology; ISS sequence or structural similarity

Genes annotated directly (1):
- Kif18a (kinesin family member 18A): enables, ISS; IEA; ISO
